ARL6
Homo sapiens, miEAA, miRTarBase mature

microRNAs (5):
- hsa-miR-3144-3p
- hsa-miR-875-5p
- hsa-miR-218-5p
- hsa-miR-4699-5p
- hsa-miR-6800-3p
